# protein phosphatase type 2a complex

Organism: Homo sapiens
Source: Harmonizome dataset GO Cellular Component Annotations
Set type: cellular component
Association: gene-cellular component associations from curated gene annotations
Measurement: association by literature curation

A protein complex that has protein serine/threonine phosphatase activity that is polycation-stimulated (PCS), being directly stimulated by protamine, polylysine, or histone H1; it constitutes a subclass of several enzymes activated by different histones and polylysine, and consists of catalytic, scaffolding, and regulatory subunits. The catalytic and scaffolding subunits form the core enzyme, and the holoenzyme also includes the regulatory subunit. (Gene Ontology, GO_0000159)

Genes (19):
- CYCS (cytochrome c, somatic)
- NKD1 (NKD inhibitor of Wnt signaling pathway 1)
- PPP2CA (protein phosphatase 2 catalytic subunit alpha)
- PPP2CB (protein phosphatase 2 catalytic subunit beta)
- PPP2R1A (protein phosphatase 2 scaffold subunit Aalpha)
- PPP2R2A (protein phosphatase 2 regulatory subunit Balpha)
- PPP2R2B (protein phosphatase 2 regulatory subunit Bbeta)
- PPP2R2C (protein phosphatase 2 regulatory subunit Bgamma)
- PPP2R2D (protein phosphatase 2 regulatory subunit Bdelta)
- PPP2R3A (protein phosphatase 2 regulatory subunit B''alpha)
- PPP2R5A (protein phosphatase 2 regulatory subunit B'alpha)
- PPP2R5B (protein phosphatase 2 regulatory subunit B'beta)
- PPP2R5C (protein phosphatase 2 regulatory subunit B'gamma)
- PPP2R5D (protein phosphatase 2 regulatory subunit B'delta)
- PPP2R5E (protein phosphatase 2 regulatory subunit B'epsilon)
- PTPA (protein phosphatase 2 phosphatase activator)
- STRN (striatin)
- STRN3 (striatin 3)
- STRN4 (striatin 4)

Link: http://amigo.geneontology.org/amigo/term/GO:0000159
